# Supratentorial neoplasm

Organism: Homo sapiens
Source: Human Phenotype Ontology gene annotations

A benign or malignant neoplasm that occurs within the intracranial cavity above the tentorium cerebelli.

Genes with this phenotype in their diseases (1):
- ZFTA (zinc finger translocation associated): Ependymoma (ORPHA:251636, occasional)

Further genes annotated to more specific terms (1):
RB1

Identifier: HP:0030693
Synonyms: Pineal parenchymal tumor; Pineal parenchymal tumour
Parent terms: is a Brain neoplasm
Child terms with annotated genes: Pinealoma (1)
